# ZFP36L2 (ZFP36 like 2 zinc finger CCCH-type)

Organism: Homo sapiens
Source: TransmiR v3, ChIP-seq

Level 1: binding at a predicted promoter (3):
hsa-mir-7-3, hsa-mir-12136, hsa-mir-4793

Level 2: binding at a promoter supported by high-throughput data (1):
- hsa-mir-4485
